Compound: [3H]LTD4
Species: Homo sapiens
Database: Probes & Drugs

Targets (5):
- GPR17 (G protein-coupled receptor 17): agonist; biochemical pActivity 8.25
- MAPT (microtubule associated protein tau): biochemical pActivity 5.1
- CYSLTR1 (cysteinyl leukotriene receptor 1): agonist; biochemical pActivity 8.6
- FPR2 (formyl peptide receptor 2): agonist
- CYSLTR2 (cysteinyl leukotriene receptor 2): agonist; biochemical pActivity 7.74
